# mitochondrial RNA modification

Organism: Drosophila melanogaster
Source: Gene Ontology annotations
Aspect: biological process
Evidence codes: IBA biological aspect of ancestor; ISS sequence or structural similarity

Any RNA modification that takes place in mitochondrion.

Genes annotated directly (2):
- CG4611 (uncharacterized protein): involved in, ISS; IBA
- l(2)10685 (lethal (2) 10685): involved in, ISS

Further genes annotated to more specific terms (11):
CG18528 CG3021 CG31381 CG32281 CG4610 CG6345 CG7849 Nfs1 Pus1 rswl Tcs4

Identifier: GO:1900864
Parent terms: is a mitochondrial RNA metabolic process; is a RNA modification
Child terms with annotated genes: mitochondrial tRNA modification (11)
